Set: U2AF2
Species: Homo sapiens
Database: Enrichr library huMAP
Set type: proteins that physically interact with the named protein or belong to its complex
Resource: http://proteincomplexes.org/

Genes (30):
- ACIN1 (apoptotic chromatin condensation inducer 1)
- CDC73 (cell division cycle 73)
- CWC22 (CWC22 spliceosome associated protein)
- DDX46 (DEAD-box helicase 46)
- EFTUD2 (elongation factor Tu GTP binding domain containing 2)
- LOC102724594 (U2 small nuclear RNA auxiliary factor 1 like 5)
- LUC7L (LUC7 like)
- LUC7L3 (LUC7 like 3 pre-mRNA splicing factor)
- PPIG (peptidylprolyl isomerase G)
- PRP4K (pre-mRNA processing factor kinase PRP4K)
- PRPF40A (pre-mRNA processing factor 40A)
- PRPF8 (pre-mRNA processing factor 8)
- RBM39 (RNA binding motif protein 39)
- RNPS1 (RNA binding protein with serine rich domain 1)
- SAP30BP (SAP30 binding protein)
- SNRNP70 (small nuclear ribonucleoprotein U1 subunit 70)
- SREK1 (splicing regulatory glutamic acid and lysine rich protein 1)
- SRRM2 (serine/arginine repetitive matrix 2)
- SRRT (serrate, RNA effector molecule)
- SRSF1 (serine and arginine rich splicing factor 1)
- SRSF11 (serine and arginine rich splicing factor 11)
- SRSF2 (serine and arginine rich splicing factor 2)
- SRSF3 (serine and arginine rich splicing factor 3)
- SRSF5 (serine and arginine rich splicing factor 5)
- SRSF6 (serine and arginine rich splicing factor 6)
- SRSF7 (serine and arginine rich splicing factor 7)
- SRSF9 (serine and arginine rich splicing factor 9)
- THOC2 (THO complex subunit 2)
- THRAP3 (thyroid hormone receptor associated protein 3)
- TRA2B (transformer 2 beta homolog)
